tRNA-specific adenosine-34 deaminase activity
Canis lupus familiaris, Gene Ontology annotations

Catalysis of the reaction: adenosine34 in tRNA + H2O + H+ = inosine34 in tRNA + NH4+.

Identifier: GO:0052717
Synonyms: tRNA(Ala)-A34 deaminase activity
Parent terms: is a tRNA-specific adenosine deaminase activity
Aspect: molecular function
Evidence codes: IBA biological aspect of ancestor; IEA electronic annotation

Genes annotated directly (1):
- ADAT2 (adenosine deaminase tRNA specific 2): enables, IEA; IBA
